smooth muscle cell differentiation
Xenopus laevis, Gene Ontology annotations

The process in which a relatively unspecialized cell acquires specialized features of a smooth muscle cell; smooth muscle lacks transverse striations in its constituent fibers and are almost always involuntary.

Identifier: GO:0051145
Synonyms: nonstriated muscle cell differentiation
Parent terms: is a muscle cell differentiation
Aspect: biological process
Evidence codes: IEA electronic annotation

Genes annotated directly (2):
- myocd.S (myocardin S homeolog): acts upstream of or within, IEA
- myocd.L (myocardin L homeolog): acts upstream of or within, IEA
